microRNA set: Axonal growth stimulation
Species: Homo sapiens
Database: miEAA, miRPathDB Reactome mature

microRNAs (13):
- hsa-miR-200b-3p
- hsa-miR-200c-3p
- hsa-miR-6842-5p
- hsa-miR-608
- hsa-miR-1275
- hsa-miR-4665-5p
- hsa-miR-6752-5p
- hsa-miR-4651
- hsa-miR-5010-5p
- hsa-miR-4721
- hsa-miR-6894-5p
- hsa-miR-7110-5p
- hsa-miR-4525
